# PMC5728719-elife-28415-fig2-data1.xlsx-11 Front V 15 Trailer DE Up txt-Name

Organism: Homo sapiens
Source: Enrichr library Rummagene signatures
Set type: gene sets mined from supplementary tables of open-access papers
Resource: https://rummagene.com/

Labelled up (235):
ABRA, ACP3, ACSBG1, ADAMTSL3, ADARB2, ADCY1, ADORA2A, AGMO, AGR2, ANGPTL4, ANKFN1, ANKRD13B, APOH, AQP12A, AQP12B, ARHGAP20, ARHGAP45, ARMC3, ATP1B4, BCAS1, BCL2L14, BMP4, C1QTNF12, C1S, CAP2,
CAPN3, CAPN8, CAPSL, CCDC198, CCNA1, CD101, CD40, CD83, CD93, CDH13, CDH20, CDH8, CDHR3, CELSR2, CERS1, CFAP73, CFAP77, CHAT, CHODL, CHRNA9, CLBA1, CLVS1, CNGA2, CNGB1, CNIH3,
CNKSR3, CRB2, CRYGN, CTNNA3, CTSZ, CUEDC1, CUTA, CWH43, CX3CL1, CXCR4, CYP17A1, DAW1, DNAH5, DOCK3, DRAXIN, DRP2, EDN1, EFCC1, EGR1, EN1, ERICH3, FAM13A, FAM13C, FAM181A, FFAR4,
FGF7, FGF8, FLT1, FOXG1, FYB2, FZD10, FZD8, GATA5, GATA6, GC, GFRA3, GJB1, GJD4, GLDN, GLIS1, GPR151, GRIN2A, GRM3, GRM5, HAL, HAPLN2, HBE1, HBG1, HBG2, HEBP2,
HIVEP2, HOXA1, HOXA3, HOXB1, HSD17B2, HTR2C, HTR7, IFI30, IFITM2, IFITM3, IL13RA2, IPCEF1, IRF1, JAM2, KCNIP1, KCNS1, KIAA0040, KIAA1671, LAMA5, LGALS2, LIX1, LOXL4, LRAT, LRFN2, LRIG1,
LRRC46, MARVELD3, MC1R, MEOX2, MGP, MISP, MLPH, MSS51, MSX1, MTTP, MUC5AC, MUC5B, MUC6, MYO5C, MYO7A, NAALAD2, NANOG, NANOGP1, NANOGP8, NGEF, NKAIN1, NKX2-5, NKX2-6, NOG, NPHS2,
NR3C1, NXNL1, OLIG3, OVCH2, P2RY4, PAX3, PDGFRB, PDLIM1, PERM1, PIK3R6, PLA1A, PLEK2, PLEKHN1, PLXNA4, PPFIA2, PPTC7, PRKAA2, PRKCH, PROCA1, PSTPIP2, PTN, PTPN6, PYROXD2, RAD9B, RASD2,
RASGRP1, REEP6, RFX4, RGS7, RHOV, RIBC2, RIPPLY3, RNF212, RNF213, RPE65, SALL1, SCARF1, SCTR, SERPINF2, SHISAL1, SIGIRR, SLC14A2, SLC22A16, SLC39A12, SLC39A14, SLC4A5, SLC5A1, SLC5A12, SLC6A11, SLCO2A1,
SLCO2B1, SMPD3, SOD3, SOST, SOX8, SSTR1, SULT1C3, SULT1C4, SYCP1, TAL2, TDRD5, TEK, TFAP2B, TFCP2L1, TG, TMEM156, TMEM196, TMEM268, TMEM82, TNN, TPBGL, TRMT9B, TRPV2, TSHZ2, TSPAN10,
TXK, UBXN11, UNC45B, VGLL2, VIP, VPS9D1, WDR72, XK, ZIC3, ZPLD1

Study: PMC5728719
